microRNA set: Nhlrc3
Species: Mus musculus
Database: miEAA, miRTarBase mature

microRNAs (1):
- mmu-miR-136-5p
